Transcription factor: RAX2 (retina and anterior neural fold homeobox 2)
Species: Homo sapiens
Database: ChEA3 tissue library, osteoblast
Content: genes co-expressed with the factor in samples of this tissue

Co-expressed genes (300):
PPP1R26P1, RP11-160A9.3, H4C1, H3C7, ZNF85, RP11-507M3.1, CTD-2540L5.9, RP11-697N18.1, RPL39P26, CATSPERB, RP11-123C21.3, EID3, PEAK3, DNAH14, ACAP1, ZNF625, MRPS30, SERF1AP1, RP4-597J3.1, BMP2KL, H1-1, H1-3, GIMAP2, H3C13, VENTXP5,
ZNF208, ZNF788P, RP11-705C15.2, SAMD13, RP11-106D4.3, SDCCAG8, RGS17P1, H2BC17, GTF3AP2, H2AC19, RP11-709A23.2, RP11-8L18.2, RGS9, H2BC8, RP11-270F18.2, CNTLN, STKLD1, H2AC8, RAD17P2, H1-2, MRPS21P9, LCORL, SPCS1, H2AC11, CFAP299,
CCNB2P1, SLC22A25, H2BC7, SMG1P5, TAS2R50, BMP5, H4C14, FAM204A, AP002962.1, SDHCP3, Z97634.3, C16orf54, ZNF430, ABCA13, EDDM3CP, ZNF626, RP11-2H8.4, CTC-422A18.1, PATE2, TAS2R18P, AC066692.3, ZNF826P, ZNF250, POTEG, H3C10,
SPAG16, TBC1D31, EML6, ZNF394, CLEC2B, ZNF563, MPPED2, RP11-648O15.1, PLSCR2, CLPS, TYRO3P, H3C15, H3C14, KLF4P1, GJA9, CTD-2342N23.2, PRELID2, AP004289.2, GTPBP10, NECAB1, TEX9, RP11-551L14.4, ITIH1, RP11-108A14.2, ARIH2OS,
RP11-407P15.1, SMIM8, SUGT1, NPM1P11, SACK1A, ZNF876P, SUZ12P1, SNRPCP19, SPATA7, RP11-597G23.1, TUBBP8, RP11-106E7.1, ZNF543, NEK4, RP11-330C7.3, UBE3D, H2AC12, ADAM20, AKAP19, RP11-351O1.4, H2BC14, H3C11, RP1-296G17.3, H3C3, MKRN9P,
FABP5P5, DCLRE1C, AMN1, H4C3, MRPL37P1, ARL17B, UGT1A1, CTD-2651B20.5, RP11-572F4.1, POU5F1P4, NDUFB4P1, TMPRSS11A, AP004289.1, RPL19P14, ZNF100, SLC2A3P4, H4C16, RSRC1, PLEKHJ1, ANKRD30BL, RP3-520B18.1, TPRG1, SMIM12P1, CTD-2370N5.3, ZNF121,
GLRA3, PM20D1, PANK2, RP11-20L24.1, ACSM2B, OR10AA1P, NRSN1, RP11-44D5.1, RP11-445J14.1, H3C2, BICDL1, AC003989.4, GLRX5, H4C11, RP11-702C7.1, RP11-403I13.9, AC006461.2, CEP70, DRC9, MAB21L4, L3MBTL4, LCN15, TMEM38B, ENO1P3, OR7E159P,
RP11-312B8.2, CDHR5, VIL1, H4C6, RP5-916O11.3, IGHVII-28-2, TRAF3IP3, IGHV4-34, OR2A2, TADA2A, RP4-700A9.1, RP11-505P4.5, LYPLAL1, RP11-1195F20.7, GSTA10P, RP11-354B3.1, H3C8, RP11-506H20.2, CTB-50L17.14, RPL26P9, DUSP12P1, TAS2R8, RP5-879K22.1, TMEM78, PATL2,
H2BC11, OR10A2, RP11-17G11.1, ST18, IGKV1-5, GALM, RPS20P15, ZNF43, IGHV2-5, PON3, RP5-864K19.6, OR52D1, CYCSP2, PTPRC, WDR86, H2BC3, RP11-793H13.12, TP53AIP1, RP11-477L16.2, RP11-631M6.3, OLIG3, RP11-333E13.4, LIN7C, DSG3, SNRPGP9,
IAPP, RMND1, RP11-292B8.2, COX6CP15, POU5F1P5, KRT18P31, RP11-420A21.1, SRMP2, RP11-578F21.1, H1-4, GS1-115G20.2, DPPA2, ZNF506, RP11-420K10.1, THAP6, RPL17P17, RP11-123C21.2, CTD-2026D20.3, RP11-98J23.1, RP11-432M8.10, OR52B1P, VENTXP4, RP3-472M2.2, RP11-767L7.1, PHF14,
RPS15AP6, RP11-395C17.1, VSTM1, PCNAP1, MCUB, RP3-453I5.2, PRH2, METTL21AP1, AC005042.2, TBCAP2, USP3, ABCA10, CTD-3105H18.18, AC074375.1, ZNF863P, DPH6, ZNF736P9Y, H4C2, TRAJ5, MTAP, CAP2P1, AIMP1P1, H2BC12L, AFG2A, SLC71A3P,
DPPA5P1, H2AC16, H3C1, NAP1L6P, BEST3, GPR137C, GPR18, H2AC20, RP11-597D13.7, AC084290.2, ZNF492, VMA21, ZNF680, MTCYBP17, CTD-2542C24.2, RP11-974F13.5, OR51B3P, DLEU1, ERVFRD-1, PIGFP2, RP13-461N9.2, CCDC91, RP11-295B17.6, RP11-697H9.5, AC007327.6
